# autosomal dominant nonsyndromic deafness 73

Organism: Rattus norvegicus
Source: Rat Genome Database disease ontology annotations
Evidence codes: ISO sequence orthology

An autosomal dominant nonsyndromic deafness that has material basis in heterozygous mutation in the PTPRQ gene on chromosome 12q21.

Genes annotated directly (1):
- Ptprq (protein tyrosine phosphatase, receptor type, Q): ISO from OMIM; ISO from ClinVar PMID:25741868

Identifier: DOID:0080269
Synonyms: autosomal dominant deafness 73; DFNA73; HEARING LOSS, AUTOSOMAL DOMINANT 73
Parent terms: is a autosomal dominant nonsyndromic deafness
